phosphatidylinositol binding (GO:0035091)
Caenorhabditis elegans, WormEnrichr library GO Molecular Function AutoRIF Predicted zscore

Set type: genes predicted for the term from their co-expression with genes already linked to it

Genes (200):
aakg-1 aakg-4 abts-3 acl-12 acy-4 adm-2 aex-3 B0546.3 bam-2 bar-1 brp-1 bug-1 C07E3.3 C18B12.4 C18B2.4 C24A8.6 C26D10.6 C34F6.10 C44H9.5 cab-1 camt-1 cebp-1 ced-1 cest-26 ckr-2
clp-4 cpna-5 crim-1 cyp-33C7 daf-4 daf-5 daf-8 dgk-5 DH11.5 dip-2 dkf-2 dlk-1 dop-5 dyn-1 egl-10 egl-4 egl-44 egl-8 exc-5 F20D1.3 F20D6.8 F21D12.3 F26F12.3 F28C1.3 F32B5.6
F32B5.7 F46G10.2 F47B8.2 fbxa-24 fbxl-1 fmil-1 frm-1 frm-10 frm-7 gbb-1 gcy-28 gem-1 gid-2 glt-4 gpa-7 gpcp-1 grk-1 H10E21.5 hda-4 hif-1 hlh-11 igeg-1 ilcr-1 ipla-2 ist-1
jip-1 jph-1 K02A6.3 K05F1.6 K09E9.1 K09F6.10 K09F6.9 kcc-2 klc-2 klp-4 let-23 lfi-1 lgc-39 lin-14 lin-18 lin-59 lst-6 M01H9.3 M02E1.1 magi-1 marc-5 mef-2 mfb-1 mgl-2 mig-39
miz-1 mlk-1 mnk-1 mpz-1 nca-2 ncl-1 ncr-1 nep-11 nep-26 nfki-1 nhr-1 nhr-138 nhr-14 nhr-3 nhr-4 nhr-5 nhr-6 nhr-88 nhx-4 nipi-3 npr-28 nrx-1 olrn-1 par-1 pde-3
pde-4 pdfr-1 pef-1 pitp-1 pkc-1 plc-1 pry-1 ptl-1 ptp-3 ptr-22 qui-1 R04E5.8 rbc-1 rbf-1 rgs-6 rpm-1 rrf-2 saeg-1 scrm-1 sek-1 ser-3 siah-1 sipa-1 sma-10 sma-9
snt-5 sod-4 swt-1 syx-2 T01E8.1 T04C9.1 T12A7.2 T13H5.1 T19D12.6 T28B11.1 tax-6 tbc-14 toe-4 tom-1 tpa-1 tps-1 trk-1 tub-2 twk-2 twk-7 txt-19 ubc-8 unc-10 unc-103 unc-13
unc-14 unc-16 unc-2 unc-26 unc-43 unc-51 unc-53 unc-64 unc-73 unc-79 unc-94 unk-1 vhp-1 W06H8.6 wdfy-3 xbx-5 Y105C5A.15 Y43F8C.3 Y54G2A.26 Y57G11C.18 Y71G10AR.4 ZC443.3 zfh-2 zfp-1 ztf-17
